# phosphatidylserine floppase activity (GO:0090556)

Organism: Homo sapiens
Source: miEAA, GO Annotations indirect mature

microRNAs (20):
hsa-miR-20b-5p, hsa-miR-613, hsa-miR-19a-3p, hsa-miR-26a-5p, hsa-miR-335-5p, hsa-miR-27a-3p, hsa-miR-33a-3p, hsa-miR-302a-3p, hsa-miR-17-5p, hsa-miR-26b-5p, hsa-miR-20a-5p, hsa-miR-33b-5p, hsa-miR-128-3p, hsa-miR-27b-3p, hsa-miR-33b-3p, hsa-miR-106b-5p, hsa-miR-93-5p, hsa-miR-148a-5p, hsa-miR-519d-3p, hsa-miR-33a-5p
